Organism: Canis lupus familiaris
Source: miRDB v6.0
Method: targets predicted by MirTarget, scored from 50 to 100; a score above 80 is most likely real

Predicted targets, score 80 to 90 (33):
ABCA6, ABCA9, AP3M1, AP5S1, ATP8A2, CYP8B1, DENND6A, DTD2, DYNC1I2, ELOVL5, ENTPD5, GRIA3, LAMC1, MAP2K1, MAP2K6, MAP3K5, NETO1, OPN3, PDCD10, POLH, PRPF18, PSMD12, RBL1, RCAN3, SAMD4A,
SLC5A6, SLC6A1, SLCO1A2, TMED10, TTC33, USP33, ZBTB8B, ZC3HAV1

Predicted targets, score 90 to 100 (6):
- BCOR (BCL6 corepressor)
- ORMDL1 (ORMDL sphingolipid biosynthesis regulator 1)
- PPP4R3A (protein phosphatase 4 regulatory subunit 3A)
- PTX3 (pentraxin 3)
- SH3RF1 (SH3 domain containing ring finger 1)
- TPGS2 (tubulin polyglutamylase complex subunit 2)

Transcript models since retired from RefSeq, score 80 or more (73):
XM_014108954, XM_847746, XM_014110815, XM_005619059, XM_014111558, XM_014109892, XM_005637074, XM_863433, XM_014116053, XM_848169, XM_014108956, XM_014116429, XM_005626040, XM_005626043, XM_014108670, XM_014113263, XM_005637077, XM_849368, XM_014110814, XM_531791, XM_014121535, XM_005615318, XM_844339, XM_014117487, XM_544702,
XM_005641248, XM_014116051, XM_859395, XM_005637717, XM_014115454, XM_014116057, XM_014112768, XM_014110818, XM_014116140, XM_005632037, XM_005626044, XM_014118667, XM_014108666, XM_859342, XM_005615317, XM_014108665, XM_005641249, XM_005632039, XM_537997, XM_005628857, XM_005637072, XM_005635023, XM_014108671, XM_005623651, XM_005623648,
XM_014116058, XM_014122325, XM_541580, XM_014117642, XM_014110916, XM_014108664, XM_014108667, XM_014121495, XM_014116055, XM_014116056, XM_005632038, XM_544017, XM_005617208, XM_014107045, XM_014111760, XM_858579, XM_544432, XM_014108955, XM_005623650, XM_014115452, XM_014120929, XM_014116054, XM_014108668

microRNA: cfa-miR-425
